ZNF710 (zinc finger protein 710)
Homo sapiens, ChEA3 tissue library, all tissues

Content: genes co-expressed with the factor in samples of this tissue

Co-expressed genes (300):
ARAP1, MYO9B, EHBP1L1, VASP, HCK, GNAI2, SPI1, PLEKHO2, RAPGEF1, PIK3R5, RXRA, SBNO2, MAN2B1, ITGAX, STK40, TCIRG1, TNFRSF1B, PPP1R18, PPP1R9B, OGFR, SH3BP1, FMNL1, PILRA, PRKCD, OSCAR,
EFHD2, GMIP, ARRB2, LILRB2, APOBR, SIRPA, MGAT1, PLCB2, TNFAIP2, PBX2, NADK, NCF2, ADAM8, GRK2, SLC15A3, TNIP1, WDTC1, TYK2, THEMIS2, ZNF865, UNC93B1, LILRB3, MAPKAPK2, RPS6KA1, PTAFR,
TMEM127, NBEAL2, SIGLEC9, GAK, TLR2, ARHGEF2, RAB35, ELF4, FBRS, TGFB1, AP5B1, PLEKHM2, GAA, C5AR1, GRN, NFAM1, ALOX5, CSF2RB, FGR, BCL3, SLC43A2, WDR81, DENND4B, MYO1F, CSF1R,
NOD2, STAT6, TYMP, ZDHHC18, RIN3, RELT, WAS, DNM2, LITAF, CSK, PREX1, UPF1, TFE3, PRMT2IP, ARHGAP27, KLF13, ELL, LYN, SIPA1, USF2, LAPTM5, LGALS9, PNPLA6, TNFRSF14, ARHGEF11,
NFKB2, PLEKHO1, AQP9, TOM1, KDM6B, FCGRT, CCR1, CD14, LRRC25, N4BP1, TRAPPC14, IL17RA, SUN2, MAP3K3, EMILIN2, RNF19B, CYTH4, CTDSP1, ATXN7L3, CEBPB, NCF1B, CD4, MED25, DCAF15, CSNK1G2,
IL10RA, ARHGAP30, CTSZ, GRINA, GNB2, GRAMD1A, ZNF316, ARHGAP4, RARA, TFEB, ANAPC2, IRF5, TRIM25, ZNF592, MPEG1, CYTH1, SLC45A4, SEPTIN9, FHOD1, CLCN7, HK3, CHMP4B, TLR8, FURIN, PSAP,
LILRA1, NCF1, NINJ1, GPSM3, ISY1-RAB43, VSIR, TMEM259, ZYX, NCKAP1L, PPM1M, LRP10, ITGAM, MAP3K11, CHST15, CIC, STXBP2, PARP10, CYBA, DOK3, SIGLEC14, RNF166, PPP1R12C, MINK1, SECTM1, PPP6R1,
ABTB1, IQSEC1, ZSWIM8, LRCH4, NEURL4, CLASRP, PRKACA, ARHGAP45, PACSIN2, SH3BP5L, NCF1C, TBC1D2B, SMAP2, AP1B1, CD68, HLA-B, SIGLEC1, MLLT6, SIGLEC5, LFNG, HELZ2, EHD1, ADCY7, IFNGR2, ANXA11,
VAV1, TLN1, RHOG, CTSS, GRK6, SLC11A1, MARK2, LSP1, ABCD1, DNASE1L1, TYROBP, SLC12A9, IGF2R, AC018755.18, DYSF, MEF2D, REXO1, HLA-A, CYBB, AOAH, CRTC2, NPL, TAOK2, SHKBP1, COTL1,
INPPL1, AKT1, LIMK2, ABCA7, DENND3, SBF1, FLII, DHX34, SLC6A6, KCNQ1, TREM1, IL6R, MGRN1, PHRF1, FPR1, PLXND1, ADGRE5, XPO6, FAM53B, CFP, HCLS1, RELB, VPS37C, ADGRE2, ARAP3,
NCF4, TRPM2, CEACAM3, NUCB1, RASSF2, C3AR1, DGKZ, PACS1, ENGASE, STX11, MYO18A, DENND5A, CD300LB, ARHGEF1, STAB1, PTPN6, ESRRA, GLT1D1, DNAJC5, TEPSIN, LILRB1, TLR4, FCGR2C, TRAPPC10, USP19,
AKNA, SH3TC1, AP5Z1, MYO1G, TEP1, SRC, RAB5C, TICAM1, NFKBIE, MOB3A, BCL6, PTK2B, ADA2, IMPDH1, LCP1, MKNK2, SCAF1, PIK3AP1, ATG16L2, FOXO4, CHST11, METRNL, IFI30, SIRPB2, RGL2
